Organism: Canis lupus familiaris
Source: Gene Ontology annotations
Aspect: cellular component
Evidence codes: IBA biological aspect of ancestor; IEA electronic annotation

Genes annotated directly (2):
- STRADA (STE20 related adaptor alpha): part of, IBA; IEA
- STRADB (STE20 related adaptor beta): part of, IBA; IEA

Genes annotated directly: part of, IEA (8):
KRAS, RAF1, SMG9, SMG8, TAB2, TAB1, STK11, AMH

Further genes annotated to more specific terms (101):
A0A8I3MVX6, A0A8I3N1C2, A0A8I3N6F7, A0A8I3NMS6, A0A8I3NZG6, A0A8I3PB01, ACVR1, ACVR1B, ACVR2A, ACVR2B, AKAP14, ATG101, ATG13, C9orf72, CCNA1, CCNA2, CCNB1, CCNB2, CCNB3, CCND1, CCND3, CCNE1, CCNE2, CCNF, CCNG1,
CCNG2, CCNH, CCNJ, CCNK, CCNL1, CCNL2, CCNO, CCNP, CCNQ, CCNT1, CCNY, CDC7, CDK1, CDK12, CDK13, CDK15, CDK17, CDK18, CDK19, CDK2, CDK3, CDK4, CDK5, CDK5R1, CDK6,
CDK7, CDK9, CDKN1A, CDKN2D, CHUK, CKS1B, CKS2, CNPPD1, CSNK2A1, CSNK2A2, CSNK2B, DBF4, DBF4B, ERCC3, GTF2H1, GTF2H3, GTF2H4, GTF2H5, IKBKB, IKBKG, LOC102156800, LOC119867150, LOC478089, LOC487020, MNAT1,
PARD6A, PCNA, PHKA1, PHKA2, PHKB, PHKG1, PHKG2, PRKACA, PRKACB, PRKAR1A, PRKAR1B, PRKAR2A, PRKAR2B, PRKCI, PRKX, PYCARD, RB1CC1, SESN2, SMCR8, TBC1D5, TGFBR2, ULK1, UVRAG, XRCC5, XRCC6,
ZBTB7A

GO term: serine/threonine protein kinase complex
A protein complex which is capable of protein serine/threonine kinase activity.
Identifier: GO:1902554
Parent terms: is a protein kinase complex
Child terms with annotated genes: cyclin-dependent protein kinase holoenzyme complex (58); cAMP-dependent protein kinase complex (8); protein kinase CK2 complex (3); phosphorylase kinase complex (5); IkappaB kinase complex (4); protein kinase 5 complex (2); Dbf4-dependent protein kinase complex (4); carboxy-terminal domain protein kinase complex (14); activin receptor complex (5); transforming growth factor beta ligand-receptor complex (1); DNA-dependent protein kinase complex (4); PAR polarity complex (2); Atg1/ULK1 kinase complex (8)
